# regulation of translation at postsynapse

Organism: Mus musculus
Source: Gene Ontology annotations
Aspect: biological process
Evidence codes: IBA biological aspect of ancestor; IEA electronic annotation; ISO sequence orthology

Any process that regulates translation occurring at the postsynapse.

Genes annotated directly (4):
- Tent2 (terminal nucleotidyltransferase 2): involved in, ISO
- Elavl4 (ELAV like RNA binding protein 4): involved in, ISO
- Eef2k (eukaryotic elongation factor-2 kinase): involved in, IBA; ISO; IEA
- Ngdn (neuroguidin, EIF4E binding protein): involved in, ISO

Further genes annotated to more specific terms (6):
Cyfip1, Eif4a3, Eif4a3l1, Eif4a3l2, Eif4e, Fmr1

Identifier: GO:0140245
Parent terms: is a regulation of translation at synapse
Child terms with annotated genes: regulation of translation at postsynapse, modulating synaptic transmission (6)
